GO term: plasma kallikrein-kinin cascade
Species: Mus musculus
Database: Gene Ontology annotations
Description: A series of reactions that takes place outside the cell occurring in response to tissue damage and initiated within blood plasma by the action of activated Factor XII (Hageman Factor) on prekallikrein to convert it to plasma kallikrein, and the subsequent reaction of plasma kallikrein with high molecular weight kininogen. The ultimate product of the plasma kallikrein-kinin cascade is bradykinin, an agent known to induce smooth muscle contraction, vasoconstriction, and increased vascular permeability.
Identifier: GO:0002353
Parent terms: is a kinin cascade
Child terms with annotated genes: Factor XII activation (2)
Aspect: biological process
Evidence codes: IEA electronic annotation; IMP mutant phenotype; ISO sequence orthology

Genes annotated directly (2):
- Prcp (prolylcarboxypeptidase (angiotensinase C)): acts upstream of or within, IMP PMID:21297000
- F12 (coagulation factor XII (Hageman factor)): involved in, IEA; ISO

Further genes annotated to more specific terms (1):
- Hpse (heparanase)
